Set: PRP46
Species: Saccharomyces cerevisiae
Database: YeastEnrichr library PPI Hubs BioGRID 2018
Set type: interaction partners of the named gene

Genes (57):
- AIM4 (Aim4p)
- BRR2 (ATP-dependent RNA helicase BRR2)
- BUD31 (U2 snRNP complex subunit BUD31)
- CBC2 (nuclear cap-binding protein subunit CBC2)
- CCR4 (CCR4-NOT core exoribonuclease subunit CCR4)
- CCT5 (chaperonin-containing T-complex subunit CCT5)
- CCT6 (chaperonin-containing T-complex subunit CCT6)
- CEF1 (Cef1p)
- CLF1 (Clf1p)
- CRM1 (exportin CRM1)
- CUS1 (U2 snRNP complex subunit CUS1)
- CWC2 (active spliceosome conformation promoter CWC2)
- CWC21 (U2-type spliceosomal complex subunit CWC21)
- CWC22 (U2-type spliceosomal complex subunit CWC22)
- CWC23 (U2-type spliceosomal complex subunit CWC23)
- ECM2 (Pre-mRNA-splicing factor ECM2)
- GOLGA2
- HFM1 (DNA helicase)
- ISY1 (Isy1p)
- LEA1 (U2 snRNP complex subunit LEA1)
- MSL1 (U2 snRNP complex subunit MSL1)
- MSS18 (Mss18p)
- NAM7 (ATP-dependent RNA helicase NAM7)
- NTC20 (Ntc20p)
- PDB1 (pyruvate dehydrogenase (acetyl-transferring) subunit E1 beta)
- PEP12 (SNAP receptor PEP12)
- PFK1 (6-phosphofructokinase subunit alpha)
- PKC1 (protein kinase C)
- PRP11 (spliceosome assembly protein PRP11)
- PRP16 (DEAH-box RNA helicase PRP16)
- PRP19 (E3 ubiquitin-protein ligase PRP19)
- PRP2 (DEAH-box RNA-dependent ATPase PRP2)
- PRP22 (DEAH-box ATP-dependent RNA helicase PRP22)
- PRP43 (DEAH-box ATP-dependent RNA helicase PRP43)
- PRP45 (mRNA splicing protein PRP45)
- PRP46 (mRNA splicing protein PRP46)
- PRP8 (U4/U6-U5 snRNP complex subunit PRP8)
- PRT1 (translation initiation factor eIF3 core subunit b)
- PUF3 (mRNA-binding protein PUF3)
- SMB1 (mRNA splicing protein SMB1)
- SMD2 (mRNA splicing protein SMD2)
- SMX2 (mRNA splicing protein SMX2)
- SMX3 (mRNA splicing protein SMX3)
- SNT309 (Snt309p)
- SNU114 (U5 snRNP GTPase SNU114)
- SPP382 (mRNA splicing protein SPP382)
- SSB2 (Hsp70 family ATPase SSB2)
- STO1 (Sto1p)
- SYF1 (mRNA splicing protein SYF1)
- SYF2 (Syf2p)
- TAT1 (amino acid transporter TAT1)
- TDA5 (Tda5p)
- TRIM37
- URN1 (Urn1p)
- VMA2 (H(+)-transporting V1 sector ATPase subunit B)
- YJU2 (mRNA splicing protein YJU2)
- YRA1 (RNA-binding protein YRA1)
